# positive regulation of retrograde protein transport, ER to cytosol

Organism: Macaca mulatta
Source: Gene Ontology annotations
Aspect: biological process
Evidence codes: IEA electronic annotation

Any process that activates or increases the frequency, rate or extent of retrograde protein transport, ER to cytosol.

Genes annotated directly (3):
- BCAP31 (B cell receptor associated protein 31): involved in, IEA
- EDEM1 (ER degradation enhancing alpha-mannosidase like protein 1): involved in, IEA
- EDEM2 (ER degradation enhancing alpha-mannosidase like protein 2): involved in, IEA

Identifier: GO:1904154
Synonyms: positive regulation of protein dislocation from ER; positive regulation of protein retrotranslocation from ER; positive regulation of retrograde protein transport, endoplasmic reticulum to cytosol; up regulation of protein dislocation from ER; up regulation of retrograde protein transport, endoplasmic reticulum to cytosol; up regulation of retrograde protein transport, ER to cytosol
Parent terms: is a positive regulation of protein transport; is a regulation of retrograde protein transport, ER to cytosol
Regulates: positively regulates retrograde protein transport, ER to cytosol
